Organism: Schizosaccharomyces pombe
Source: PomBase single-locus phenotype annotations

Genes whose perturbation gives this phenotype (5):
- msn5 (karyopherin): msn5+ (wild_type, Overexpression, reporter gene assay) PMID:22496451
- pac1 (double-strand-specific ribonuclease Pac1): pac1-A324T (unknown, Not assayed or wild type, reporter gene assay) PMID:22496451
- rad25 (14-3-3 protein Rad25): rad25+ (wild_type, Overexpression, reporter gene assay) PMID:22496451
- ape2 (aminopeptidase Ape2): ape2delta (deletion, reporter gene assay) PMID:22496451; ape2+ (wild_type, Overexpression, reporter gene assay) PMID:22496451
- tfs1 (transcription elongation factor Tfs1): tfs1+ (wild_type, Overexpression, reporter gene assay) PMID:22496451

Phenotype: normal transcription during cellular response to calcium ion
A cellular process phenotype observed in the vegetative growth phase of the life cycle in which transcription occurs to a normal (i.e. indistinguishable from wild type) extent during a cellular response to calcium ions. All genes, or a specific subset of genes, may be measured.
Identifier: FYPO:0002896
Synonyms: normal transcription during cellular response to calcium; normal transcription during cellular response to calcium ion during vegetative growth; normal transcription in response to calcium
Parent terms: is a normal transcription during vegetative growth
